Organism: Mus musculus
Source: Rat Genome Database disease ontology annotations
Evidence codes: IAGP association of genotype and phenotype; ISO sequence orthology

Genes annotated directly (89):
- Ppp1r3a (protein phosphatase 1, regulatory subunit 3A): ISO from ClinVar PMID:25741868
- Tcf7l2 (transcription factor 7 like 2, T cell specific, HMG box): ISO from ClinVar PMID:25741868
- Tnfrsf13b (tumor necrosis factor receptor superfamily, member 13b): ISO from ClinVar PMID:16007086
- Atm (ataxia telangiectasia mutated): ISO from ClinVar PMID:17344846
- Brca2 (breast cancer 2, early onset): ISO from ClinVar PMID:25741868
- Ctnna1 (catenin alpha 1): ISO from ClinVar PMID:28492532
- Lipc (lipase C, hepatic type): ISO from ClinVar PMID:12777476
- Neurod1 (neurogenic differentiation 1): ISO from ClinVar PMID:25741868
- Apob (apolipoprotein B): ISO from ClinVar PMID:26467025
- Pdx1 (pancreatic and duodenal homeobox 1): ISO from ClinVar PMID:10545530
- Psmg2 (proteasome (prosome, macropain) assembly chaperone 2): ISO from ClinVar PMID:28492532
- Cep290 (centrosomal protein 290): ISO from ClinVar PMID:25741868
- Sdccag8 (serologically defined colon cancer antigen 8): ISO from ClinVar PMID:25741868
- Rbpj (recombination signal binding protein for immunoglobulin kappa J region): ISO from ClinVar PMID:25741868; ISO from ClinVar PMID:29924900
- Irs1 (insulin receptor substrate 1): ISO from ClinVar; ISO from ClinVar PMID:12679424
- Ift172 (intraflagellar transport 172): ISO from ClinVar PMID:25741868
- Men1 (multiple endocrine neoplasia 1): ISO from ClinVar PMID:24915123
- Ins2 (insulin II): ISO from ClinVar PMID:25741868
- Nod2 (nucleotide-binding oligomerization domain containing 2): ISO from ClinVar PMID:11385576
- Ift57 (intraflagellar transport 57): ISO from ClinVar PMID:25741868
- Ahi1 (Abelson helper integration site 1): ISO from ClinVar PMID:28492532
- Akt2 (Akt serine/threonine kinase 2): ISO from ClinVar PMID:25741868
- Kcnj11 (potassium inwardly rectifying channel, subfamily J, member 11): ISO from ClinVar PMID:10559219; ISO from ClinVar PMID:11318841
- Glp1r (glucagon-like peptide 1 receptor): ISO from ClinVar PMID:25741868
- H1f4 (H1.4 linker histone, cluster member): ISO from ClinVar PMID:23945933
- Mks1 (MKS transition zone complex subunit 1): ISO from ClinVar PMID:24608809
- Apc (APC, WNT signaling pathway regulator): ISO from ClinVar PMID:1316610
- Lonp1 (lon peptidase 1, mitochondrial): ISO from ClinVar PMID:28492532
- Clcn1 (chloride channel, voltage-sensitive 1): ISO from ClinVar PMID:10737121
- Pms2 (PMS1 homolog2, mismatch repair system component): ISO from ClinVar PMID:28492532
- Hnf1a (HNF1 homeobox A): ISO from ClinVar PMID:10027594
- Vps13b (vacuolar protein sorting 13B): ISO from ClinVar PMID:25741868
- Enpp1 (ectonucleotide pyrophosphatase/phosphodiesterase 1): ISO from ClinVar PMID:10480624
- Apoa1 (apolipoprotein A-I): ISO from ClinVar PMID:25741868
- Slc30a8 (solute carrier family 30 (zinc transporter), member 8): ISO from ClinVar PMID:25741868
- Lmf1 (lipase maturation factor 1): ISO from ClinVar PMID:25741868
- Abcc8 (ATP-binding cassette, sub-family C member 8): ISO from ClinVar PMID:10194514; ISO from ClinVar PMID:10202168; ISO from ClinVar PMID:10204114; 6 more
- Tgfbr2 (transforming growth factor, beta receptor II): ISO from ClinVar PMID:21270064
- Abca1 (ATP-binding cassette, sub-family A member 1): ISO from ClinVar PMID:28492532
- Slc5a2 (solute carrier family 5 (sodium/glucose cotransporter), member 2): ISO from ClinVar PMID:14569097
- Man2b1 (mannosidase 2, alpha B1): ISO from ClinVar PMID:28492532
- Irs2 (insulin receptor substrate 2): ISO from ClinVar PMID:25741868
- Hnf4a (hepatic nuclear factor 4, alpha): IAGP from MouseDO; ISO from OMIM; ISO from ClinVar PMID:10051618; 2 more
- Ccdc78 (coiled-coil domain containing 78): ISO from ClinVar PMID:25741868
- Plcg2 (phospholipase C, gamma 2): ISO from ClinVar PMID:25741868
- Pparg (peroxisome proliferator activated receptor gamma): ISO from ClinVar PMID:10622252
- Gpihbp1 (GPI-anchored HDL-binding protein 1): ISO from ClinVar PMID:21816778
- Alms1 (ALMS1, centrosome and basal body associated): ISO from ClinVar PMID:22876109
- Mpo (myeloperoxidase): ISO from ClinVar PMID:15108282
- Nf1 (neurofibromin 1): ISO from ClinVar PMID:10678181
- Stk11 (serine/threonine kinase 11): ISO from ClinVar PMID:25741868
- Ksr2 (kinase suppressor of ras 2): ISO from ClinVar PMID:24209692
- Scn4a (sodium channel, voltage-gated, type IV, alpha): ISO from ClinVar PMID:1310898
- Lrsam1 (leucine rich repeat and sterile alpha motif containing 1): ISO from ClinVar PMID:25741868
- Cd36 (CD36 molecule): ISO from ClinVar PMID:16911630
- Wfs1 (wolframin ER transmembrane glycoprotein): ISO from ClinVar PMID:10521293
- Klf11 (Kruppel-like transcription factor 11): ISO from ClinVar PMID:15774581
- Gpd2 (glycerol phosphate dehydrogenase 2, mitochondrial): ISO from ClinVar PMID:25741868
- Ift74 (intraflagellar transport 74): ISO from ClinVar PMID:25741868
- Ung (uracil DNA glycosylase): ISO from ClinVar PMID:17029639
- Mefv (Mediterranean fever): ISO from ClinVar PMID:10090880
- Pcsk9 (proprotein convertase subtilisin/kexin type 9): ISO from ClinVar PMID:17316651
- Cel (carboxyl ester lipase): ISO from ClinVar PMID:25741868
- Pax4 (paired box 4): ISO from ClinVar PMID:17426099
- Acads (acyl-Coenzyme A dehydrogenase, short chain): ISO from ClinVar PMID:18523805
- mt-Co1 (cytochrome c oxidase I, mitochondrial): ISO from ClinVar PMID:15647368
- Gnas (GNAS complex locus): ISO from ClinVar PMID:11784876
- Chek2 (checkpoint kinase 2): ISO from ClinVar PMID:10617473
- Dkc1 (dyskeratosis congenita 1, dyskerin): ISO from ClinVar PMID:25741868
- Hnf1b (HNF1 homeobox B): ISO from ClinVar PMID:10672455
- Col11a1 (collagen, type XI, alpha 1): ISO from ClinVar PMID:28492532
- Dsp (desmoplakin): ISO from ClinVar PMID:25741868
- Agrn (agrin): ISO from ClinVar PMID:28492532
- Bbs1 (Bardet-Biedl syndrome 1): ISO from ClinVar PMID:25741868
- Slc2a2 (solute carrier family 2 (facilitated glucose transporter), member 2): ISO from ClinVar PMID:11810292; ISO from ClinVar PMID:17636114
- Ryr1 (ryanodine receptor 1, skeletal muscle): ISO from ClinVar PMID:11873057
- Ext2 (exostosin glycosyltransferase 2): ISO from ClinVar PMID:25741868
- Kif11 (kinesin family member 11): ISO from ClinVar PMID:25741868
- Btd (biotinidase): ISO from ClinVar PMID:10206677
- Rbpjl (recombination signal binding protein for immunoglobulin kappa J region-like): ISO from ClinVar; ISO from ClinVar PMID:25741868
- Gjb2 (gap junction protein, beta 2): ISO from ClinVar PMID:10376574
- mt-Tl1 (tRNA leucine 1, mitochondrial): ISO from ClinVar PMID:10799437
- Fkrp (fukutin related protein): ISO from ClinVar PMID:28492532
- Gck (glucokinase): ISO from ClinVar PMID:10426385
- Pomc (pro-opiomelanocortin-alpha): ISO from ClinVar PMID:25741868
- Glis3 (GLIS family zinc finger 3): ISO from ClinVar PMID:28492532
- Fancg (Fanconi anemia, complementation group G): ISO from ClinVar PMID:25741868
- Col5a1 (collagen, type V, alpha 1): ISO from ClinVar PMID:25741868
- Nlrp3 (NLR family, pyrin domain containing 3): ISO from ClinVar PMID:11687797

Genes annotated directly: ISO from ClinVar (17):
Col4a1 Ptf1a Sim1 Abcg8 Lpl Prmt7 Chmp2b Insr Mc4r Rfx6 Scaf1 Ash1l Cubn Cav1 Cul4b Mapk8ip1 Apoe

Disease: maturity-onset diabetes of the young type 1
A maturity-onset diabetes of the young that has material basis in mutation in the HNF4A gene on chromosome 20.
Identifier: DOID:0111099
Synonyms: Diabetes Mellitus Type 2; Mild Juvenile Diabetes Mellitus; MODY1; MODY, Type 1
Parent terms: is a maturity-onset diabetes of the young
